# pontocerebellar hypoplasia

Organism: Homo sapiens
Source: Alliance of Genome Resources disease annotations
Evidence codes: IAGP association of genotype and phenotype; IEA electronic annotation

A neurodegenerative disease that is characterized by underdevelopment of the pons and cerebellum.

Associated genes (7):
- PRDM13 (PR/SET domain 13): implicated, IAGP
- TOE1 (target of EGR1, exonuclease): implicated via orthology, IEA based on toe1 (Dre)
- TBC1D23 (TBC1 domain family member 23): implicated via orthology, IEA based on tbc1d23 (Dre)
- AMPD2 (adenosine monophosphate deaminase 2): implicated via orthology, IEA based on AMD1 (Sce)
- AMPD3 (adenosine monophosphate deaminase 3): implicated via orthology, IEA based on AMD1 (Sce)
- CLP1 (cleavage factor polyribonucleotide kinase subunit 1): implicated via orthology, IEA based on CLP1 (Sce)
- AMPD1 (adenosine monophosphate deaminase 1): implicated via orthology, IEA based on AMD1 (Sce)

Further genes annotated to more specific terms (21):
CDC40 TSEN15 COASY MINPP1 ATAD3A TSEN2 PCLO EXOSC9 TSEN34 CHMP1A RARS2 EXOSC8 TSEN54 SEPSECS VPS53 VPS51 PPIL1 EXOSC1 VRK1 SLC25A46 EXOSC3

Identifier: DOID:0060264
Synonyms: congenital pontocerebellar hypoplasia; PCH; PONTONEOCEREBELLAR HYPOPLASIA
Parent terms: is a neurodegenerative disease; is a cerebellar disease
Child terms with annotated genes: pontocerebellar hypoplasia type 3 (1); pontocerebellar hypoplasia type 4 (1); pontocerebellar hypoplasia type 5 (1); pontocerebellar hypoplasia type 6 (1); pontocerebellar hypoplasia type 7 (1); pontocerebellar hypoplasia type 8 (1); pontocerebellar hypoplasia type 9 (1); pontocerebellar hypoplasia type 10 (1); neonatal lethal pontocerebellar hypoplasia, hypotonia, and respiratory insufficiency syndrome (1); pontocerebellar hypoplasia type 1 (6); pontocerebellar hypoplasia type 11 (1); pontocerebellar hypoplasia type 14 (1); pontocerebellar hypoplasia type 15 (1); pontocerebellar hypoplasia type 12 (1); pontocerebellar hypoplasia type 2 (6); pontocerebellar hypoplasia type 13 (1); pontocerebellar hypoplasia type 16 (1)
